Organism: Gallus gallus
Source: miEAA, miRBase Seed family mature

microRNAs (1):
gga-miR-32-3p

microRNA set: AUUUAGU
